Organism: Homo sapiens
Source: miEAA, GO Annotations indirect mature

microRNAs (241):
hsa-let-7a-5p, hsa-let-7b-5p, hsa-let-7c-5p, hsa-let-7d-5p, hsa-let-7e-5p, hsa-let-7f-5p, hsa-let-7g-5p, hsa-let-7i-5p, hsa-miR-100-3p, hsa-miR-10a-5p, hsa-miR-1197, hsa-miR-1207-3p, hsa-miR-1225-3p, hsa-miR-1234-3p, hsa-miR-124-3p, hsa-miR-1247-3p, hsa-miR-1250-3p, hsa-miR-1252-5p, hsa-miR-1253, hsa-miR-1258, hsa-miR-126-5p, hsa-miR-1265, hsa-miR-1278, hsa-miR-1291, hsa-miR-1293,
hsa-miR-132-3p, hsa-miR-133a-3p, hsa-miR-135b-3p, hsa-miR-135b-5p, hsa-miR-139-3p, hsa-miR-140-3p, hsa-miR-1470, hsa-miR-153-5p, hsa-miR-155-5p, hsa-miR-16-5p, hsa-miR-17-5p, hsa-miR-1827, hsa-miR-1909-3p, hsa-miR-193b-5p, hsa-miR-194-5p, hsa-miR-198, hsa-miR-205-3p, hsa-miR-21-5p, hsa-miR-212-3p, hsa-miR-214-3p, hsa-miR-218-2-3p, hsa-miR-223-3p, hsa-miR-2392, hsa-miR-23a-3p, hsa-miR-24-3p,
hsa-miR-2467-5p, hsa-miR-26b-5p, hsa-miR-3074-5p, hsa-miR-30a-5p, hsa-miR-30b-5p, hsa-miR-30c-1-3p, hsa-miR-30c-2-3p, hsa-miR-30c-5p, hsa-miR-30d-5p, hsa-miR-30e-5p, hsa-miR-3121-5p, hsa-miR-3135a, hsa-miR-3149, hsa-miR-3150b-3p, hsa-miR-3152-3p, hsa-miR-3170, hsa-miR-3179, hsa-miR-3180-5p, hsa-miR-3183, hsa-miR-3188, hsa-miR-3192-5p, hsa-miR-32-5p, hsa-miR-3202, hsa-miR-335-3p, hsa-miR-34a-5p,
hsa-miR-3606-3p, hsa-miR-3612, hsa-miR-3620-3p, hsa-miR-363-5p, hsa-miR-3658, hsa-miR-365a-5p, hsa-miR-365b-5p, hsa-miR-3667-3p, hsa-miR-374a-5p, hsa-miR-376a-5p, hsa-miR-3942-5p, hsa-miR-423-3p, hsa-miR-4267, hsa-miR-4277, hsa-miR-4278, hsa-miR-4284, hsa-miR-4292, hsa-miR-4436b-5p, hsa-miR-4437, hsa-miR-4438, hsa-miR-4443, hsa-miR-4453, hsa-miR-4455, hsa-miR-4458, hsa-miR-448,
hsa-miR-4483, hsa-miR-4500, hsa-miR-450a-1-3p, hsa-miR-4510, hsa-miR-4533, hsa-miR-4538, hsa-miR-4635, hsa-miR-4652-5p, hsa-miR-4667-3p, hsa-miR-4668-5p, hsa-miR-4671-5p, hsa-miR-4674, hsa-miR-4689, hsa-miR-4698, hsa-miR-4703-5p, hsa-miR-4706, hsa-miR-4710, hsa-miR-4716-3p, hsa-miR-4722-3p, hsa-miR-4723-3p, hsa-miR-4723-5p, hsa-miR-4742-5p, hsa-miR-4747-5p, hsa-miR-4749-5p, hsa-miR-4758-3p,
hsa-miR-4762-3p, hsa-miR-4773, hsa-miR-4784, hsa-miR-4795-3p, hsa-miR-499a-3p, hsa-miR-5003-3p, hsa-miR-500a-5p, hsa-miR-510-3p, hsa-miR-513a-3p, hsa-miR-513c-3p, hsa-miR-514b-5p, hsa-miR-5196-5p, hsa-miR-520a-5p, hsa-miR-525-5p, hsa-miR-526b-5p, hsa-miR-539-5p, hsa-miR-545-3p, hsa-miR-548ae-3p, hsa-miR-548ah-3p, hsa-miR-548aj-3p, hsa-miR-548am-3p, hsa-miR-548aq-3p, hsa-miR-548c-3p, hsa-miR-548j-3p, hsa-miR-548v,
hsa-miR-548x-3p, hsa-miR-556-3p, hsa-miR-5572, hsa-miR-5582-3p, hsa-miR-5698, hsa-miR-570-3p, hsa-miR-579-3p, hsa-miR-580-3p, hsa-miR-584-3p, hsa-miR-584-5p, hsa-miR-589-3p, hsa-miR-590-3p, hsa-miR-607, hsa-miR-6132, hsa-miR-633, hsa-miR-646, hsa-miR-650, hsa-miR-6504-3p, hsa-miR-6507-5p, hsa-miR-6515-5p, hsa-miR-664b-3p, hsa-miR-6722-3p, hsa-miR-6727-3p, hsa-miR-6731-5p, hsa-miR-6732-3p,
hsa-miR-6734-3p, hsa-miR-6737-5p, hsa-miR-6745, hsa-miR-6747-3p, hsa-miR-6747-5p, hsa-miR-6748-5p, hsa-miR-6756-5p, hsa-miR-6758-3p, hsa-miR-6759-5p, hsa-miR-6766-5p, hsa-miR-6769b-3p, hsa-miR-6775-3p, hsa-miR-6778-3p, hsa-miR-6780a-3p, hsa-miR-6782-5p, hsa-miR-6788-5p, hsa-miR-6789-5p, hsa-miR-6791-3p, hsa-miR-6791-5p, hsa-miR-6793-5p, hsa-miR-6794-5p, hsa-miR-6795-3p, hsa-miR-6800-3p, hsa-miR-6802-3p, hsa-miR-6809-5p,
hsa-miR-6812-5p, hsa-miR-6817-3p, hsa-miR-6819-5p, hsa-miR-6824-5p, hsa-miR-6826-3p, hsa-miR-6828-5p, hsa-miR-6829-3p, hsa-miR-6836-3p, hsa-miR-6836-5p, hsa-miR-6855-5p, hsa-miR-6858-5p, hsa-miR-6865-3p, hsa-miR-6868-3p, hsa-miR-6870-5p, hsa-miR-6871-5p, hsa-miR-6872-3p, hsa-miR-6873-5p, hsa-miR-6878-5p, hsa-miR-6881-3p, hsa-miR-6887-3p, hsa-miR-6890-3p, hsa-miR-7107-5p, hsa-miR-7111-3p, hsa-miR-7111-5p, hsa-miR-7151-3p,
hsa-miR-7152-5p, hsa-miR-744-5p, hsa-miR-758-5p, hsa-miR-7844-5p, hsa-miR-8055, hsa-miR-8057, hsa-miR-8063, hsa-miR-8065, hsa-miR-8084, hsa-miR-8085, hsa-miR-877-3p, hsa-miR-9-5p, hsa-miR-92a-3p, hsa-miR-92b-3p, hsa-miR-944, hsa-miR-98-5p

microRNA set: regulation of synapse assembly (GO:0051963)
